# ZNF195 (zinc finger protein 195)

Organism: Homo sapiens
Source: ChEA3 tissue library, heart
Content: genes co-expressed with the factor in samples of this tissue

Co-expressed genes (300):
SMC3, CSE1L, XRCC5, ZIK1, MTF2, TOPBP1, NUP50, RBM12, ZNF92, NDC1, FLVCR1, NPM1, PPAT, CHEK1, CCDC77, SNX5, ZNF134, SRSF7, MIS12, MSH6, FBXO5, FIRRM, CCNJ, ZNF93, MCM8,
NUP155, FANCD2, ZNF207, TCERG1, DDX18, STRBP, RFWD3, SUV39H2, CPSF6, XRN2, RFC5, SINHCAF, CPAP, CCDC138, RFC3, ZNF681, NUP153, DDX52, ZMYND8, AUNIP, ZNF695, ADAT2, PAICS, SET, SMARCAD1,
MASTL, GINS1, MCM10, DDX55, MSH2, NUP205, DEPDC1B, GMPS, HMGXB4, HAUS6, ZNF649, SLC35B4, DNA2, HELLS, SFPQ, POLD3, DBF4, ARHGAP19, REST, CSTF1, ZGRF1, STIL, DTL, HNRNPR, TLK2,
JADE3, TTI1, RPL6, LARS1, CKAP5, PLK4, ABHD17B, KIAA0753, E2F5, MEX3C, UMPS, EZH2, BRD7, CDC6, ALDH7A1, CPSF3, BAZ1B, ARID2, ZNF43, NEMP1, ZBTB24, CSNK2A2, TTLL4, BRIP1, CTCF,
NUP160, CDCA7, FUBP1, RCN2, FANCI, SKA3, BORA, ZNF391, GXYLT1, CNOT9, U2SURP, EXOSC9, ZNF35, STOX1, ZSCAN29, ZNF334, PRIM1, DDIAS, KDM6A, LONRF1, KDM1A, WDR75, BTF3L4, NLN, ZNF85,
EXOSC8, PAQR8, EXOSC3, SUDS3, LDAH, TIPIN, ZSCAN21, WDHD1, PWWP2A, RBBP8, SKA1, MRPL3, LSM14A, ZSCAN12, POGK, SERINC5, ZNF551, CEP72, SP1, KIF24, MIS18BP1, PRPF38A, C4orf46, OLA1, POLE,
FAM169A, CCT2, AGO1, TCF20, TTC17, RRP1B, SRPK1, CDC25A, SLC25A13, MED28, ZNF138, RAN, MREG, BNIP3P17, ZNF473, TDG, CDC7, KIF15, CELF1, GINS2, KIF4A, SLX4IP, NCAPH, DLGAP5, SIN3A,
USP7, RAD54L2, CECR2, ITPRIPL1, KIF18A, TAF1B, POLR2D, SPDL1, ALG8, SRSF3, MYO19, ZNF124, KIF5C, EXO1, PNN, ACTL6A, HJURP, CDC25C, SKP2, ZSCAN25, NET1, YEATS4, ZBED4, KIAA1958, CENPH,
CWC22, WDR43, CENPU, TRMT11, ZNF682, SCML2, DSCC1, BUB1B, RP11-255H23.2, MBTD1, PRPF40A, KIF20B, RP11-382A20.3, UTP20, TFAM, CSTF3, SENP1, TRIM71, JPT2, MCM6, TMEM97, ACVR2B, PGBD1, CLCN5, WAPL,
ITGB3BP, ZNF286A, RPAP3, ZDHHC23, SALL4, CRKL, RAD51AP1, NETO2, GEN1, KDM2B, ANAPC1, RNF138, VEZT, ZNF660, DNAJC2, TTF2, PPP4R3A, MND1, ZBTB34, SECISBP2, NCAPG, BLM, USP51, ZNF614, SOX11,
PAXIP1, CHD1L, BUD13, CCNT2, MSL2, RBM26, LGR4, POLA1, TIMELESS, PROM1, KIF23, SLC16A9, NUDT21, CTD-2561J22.2, WDCP, QSER1, FAM89A, SGPL1, IPO9, CHD8, CCNB2, MPHOSPH9, CDYL, MIS18A, SMARCD1,
ARHGAP32, ZNF678, ZC4H2, RAD54B, PSTK, GDI2, CCT5, CIP2A, PRR14L, INAVA, SERBP1, BRAP, CCNA2, CDC23, ZNF107, HAUS1, ZNF730, ZNF714, HEATR6, ATP6V0A2, ESPL1, BAG4, RMI1, DDX20, UGT3A2
